NDST1
Homo sapiens, miEAA, miRTarBase mature

microRNAs (40):
hsa-miR-128-3p, hsa-miR-296-3p, hsa-miR-516b-5p, hsa-miR-4690-5p, hsa-miR-4789-3p, hsa-miR-466, hsa-miR-92a-3p, hsa-miR-378h, hsa-miR-4528, hsa-miR-378e, hsa-miR-24-3p, hsa-miR-3127-3p, hsa-miR-191-5p, hsa-miR-4789-5p, hsa-miR-375-3p, hsa-miR-422a, hsa-miR-1306-5p, hsa-let-7e-5p, hsa-miR-378b, hsa-miR-5706, hsa-miR-378c, hsa-miR-4782-5p, hsa-miR-6756-3p, hsa-miR-410-3p, hsa-miR-4643,
hsa-miR-1972, hsa-miR-378f, hsa-miR-378i, hsa-miR-331-3p, hsa-miR-378a-3p, hsa-miR-1277-5p, hsa-miR-378d, hsa-miR-1299, hsa-miR-193b-3p, hsa-miR-3681-3p, hsa-miR-4638-3p, hsa-miR-216a-3p, hsa-miR-5011-5p, hsa-miR-484, hsa-miR-190a-3p
